Organism: Homo sapiens
Source: Harmonizome dataset NURSA Protein Complexes
Set type: protein complex
Association: protein-protein complex associations by identification of protein in complex recovered using IP-MS
Measurement: protein complex by immuno-precipitation followed by mass spectrometry

Genes (76):
ZNF208 TUBA1C LLGL1 KIF5C RGPD4 FHL3 UBA52 TRIP13 SCYL2 RAB33B GRIA4 SNX16 DDX3Y TUBB6 EIF4A2 TUBB LGALS3 HSPA1L PRKAR2A LARS1 FLNA HSPA1B EEF1A1 PCBP2 SEPTIN9
ACTG1 TNPO1 PANK4 DCD HSPA6 KDM5D RANGAP1 EEF1D ARHGAP1 VIM DDB1 TANC2 C4B TUBB7P NDRG1 RARS1 OCRL HSPB1 IFI16 CCT8 MYO9B TUBB2A GASK1B HSP90AB1 TRIM21
HSPA2 MYH9 EEF1A2 TUBA3E HSPA8 GOLGA3 CCT2 RANBP2 PCBP1 GIGYF2 PPEF2 KIF21A EIF4A1 SUMO1 WRNIP1 KARS1 TUBB4B ACTG2 EIF3F DYNC1H1 HSPA5 IQGAP1 CSE1L CRBN HSP90AA1
TBC1D4

Set: BL5621 (AKAP1)
